# vasoconstriction

Organism: Danio rerio
Source: ZFIN single-gene phenotypes, by affected structure or process
Aspect: biological process

A decrease in the diameter of blood vessels, especially arteries, due to constriction of smooth muscle cells that line the vessels, and usually causing an increase in blood pressure.

Genes whose perturbation gives this phenotype (1):
- myh11a (myosin, heavy chain 11a, smooth muscle): (increased occurrence) myh11a<m498/+> ZDB-PUB-160220-3; (increased occurrence) myh11a<p318/p318> ZDB-PUB-160220-3; (increased occurrence) myh11a<m498/m498> ZDB-PUB-160220-3

Identifier: GO:0042310
Synonyms: negative regulation of blood vessel size
Parent terms: is a blood vessel diameter maintenance
